microRNA set: mmu05340 Primary immunodeficiency
Species: Mus musculus
Database: miEAA, miRWalk Pathways mature

microRNAs (12):
mmu-miR-541-5p mmu-let-7b-5p mmu-miR-425-5p mmu-miR-155-5p mmu-miR-15a-5p mmu-miR-758-3p mmu-miR-30b-5p mmu-miR-19b-3p mmu-miR-149-5p mmu-miR-181b-5p mmu-miR-101a-3p mmu-miR-190a-5p
